Rare Diseases GeneRIF Gene Lists
Organism: Homo sapiens
Source: Enrichr
Each entry lists genes associated with a disease.

## 15q13.3 microdeletion syndrome
Genes: ZBTB18, TRPM1, DEL15Q13.3, CHRNA7, DEL15Q11.2

## 2-Hydroxyglutaric aciduria
Genes: IDH1, SLC25A1, MDH2, IDH2, L2HGDH, D2HGDH

## 3 methylglutaconic aciduria type I
Genes: AUH, CLPB, OPA3, SERAC1, TMEM70, TAFAZZIN

## 46 XX testicular disorder of sex development
Genes: NR5A1, HHAT, ROCK1, SRY, RSPO1, SOX9

## 5-Nucleotidase syndrome
Genes: NT5C1A, NT5E, MIR30A, NT5C3A, ABCC6, NT5C2

## ACTH resistance
Genes: ACD, MC2R, TXNRD2, STAR, MRAP, AAAS

## ACTH-independent macronodular adrenal hyperplasia
Genes: EDNRA, ARMC5, CCN5, SCG5, PDE11A, PRKACA, ADRA2A

## ATR-X syndrome
Genes: DAXX, CBX5, ATRX, HBB, MACROH2A1, HBA1, HBA2

## Acquired Von Willebrand syndrome
Genes: PCNA, VWF, PROCR, GP1BA, ADAMTS13, GP6, JAK2

## Acquired angioedema
Genes: CD93, BDKRB1, F12, SERPING1, C4A

## Acrodermatitis
Genes: SLC30A4, SLC30A5, VIM, IL36RN, CARD14, SLC39A4

## Acrodysostosis
Genes: PTH, PRKAR1A, PDE4D, TRPS1, ARRB2, RACK1

## Acromesomelic dysplasia
Genes: NPPC, SCN9A, NPR2, GDF5, FBN1, BMPR1B

## Acromesomelic dysplasia Hunter Thompson type
Genes: NPPC, SCN9A, NPR2, GDF5, FBN1, BMPR1B

## Acromicric dysplasia
Genes: TGFB1, ADAMTSL2, SDC2, LTBP3, GDF6, FBN1, FBN2

## Acroosteolysis with osteoporosis and changes in skull and mandible
Genes: NOTCH3, PTHLH, NOTCH2, MMP14, MAFB

## Acrospiroma
Genes: ATF2, PIK3CA, STAT3, AKT1, EWSR1, CA9, EGFR, POU5F1

## Actinomycosis
Genes: TLR2, IL16, HLA-DQB1, ENG, HLA-DRB1

## Chromosome 3 duplication syndrome
Genes: TBL1XR1, WNT5A, CACNA2D3, CNTN4, ARPP21, CLASP2

## Acute intermittent porphyria
Genes: FECH, HMBS, ALAS1, UROD, CPOX, GC, PPOX

## Acyl-CoA oxidase deficiency
Genes: TGFB1, BCAP31, PPARA, ACOX2, HADHA, ACOX1, TXNIP, ABCD1

## Maffucci syndrome
Genes: EXT2, IDH1, IDH2, PTPN11, PTH1R, FOXL2, EXT1

## Adenoameloblastoma
Genes: BMP4, BMPR2, BMP2, CALB2, KRAS, BMPR1A, MDM2

## Adenosine deaminase deficiency
Genes: NT5E, ENTPD1, ADORA2B, SPHK1, ADA, ADA2

## Adenosine monophosphate deaminase 1 deficiency
Genes: ADORA2B, SPHK1, AMPD1, ADAR, NFE2L2

## Adult onset angioedema
Genes: CRP, FCN3, F12, SERPING1, MASP2, KLKB1

## Agammaglobulinemia X-linked type 2
Genes: TNFRSF13C, TNFRSF13B, SH2D1A, CD19, BTK, CD40LG, ICOS

## Aganglionosis total intestinal
Genes: ITPKC, RET, EDNRB, CALB2, HAND2, INMT, VAMP5, PHOX2B

## Agnosia
Genes: APP, OXTR, DTNBP1, PSEN1, ENO2

## Aldred syndrome
Genes: DLX3, EYA1, HDAC4, MIR562, CDC73, BMPR1A

## Allergic autoimmune thyroiditis
Genes: TG, TPO, TBXA2R, PTGDR2, PCDH1

## Alopecia immunodeficiency
Genes: DCLRE1C, CHD7, ATM, TTC7A, RAG1, FOXN1, NFKB2, RAG2

## Alveolar capillary dysplasia
Genes: KIT, FOXF1, LINC01081, HRAS, ENG, STRA6, SLC6A4

## Amyloidosis Finnish type
Genes: GSN, MMP14, MAPT, IAPP, FURIN, TGFBI, A2M, CHST6

## Amyloidosis corneal
Genes: GSN, IAPP, TGFBI, TACSTD2, HTRA1, LTF, CHST6

## Amyloidosis primary cutaneous
Genes: RET, COL7A1, IL31RA, TNFRSF8, CCL2, OSMR, LGALS7

## Anaplastic ganglioglioma
Genes: PTBP1, DCX, NKX2-1, BRAF, CD34

## Aneurysm of sinus of Valsalva
Genes: ACTA2, FHL1, TGFBR1, FBN1, TGFBR2

## Angiosarcoma of the breast
Genes: WT1, FLT4, MYC, HIF1A, VEGFA

## Angiosarcoma of the liver
Genes: CLDN5, MME, ATRX, PROX1, ERG, PTEN, KRAS

